Gene set: potassium ion transmembrane transporter activity (GO:0015079)
Species: Caenorhabditis elegans
Database: WormEnrichr library GO Molecular Function AutoRIF Predicted zscore
Set type: genes predicted for the term from their co-expression with genes already linked to it

Genes (200):
lev-10, madd-4, bbs-8, ZC581.9, C33A12.4, H01G02.3, unc-103, mpz-1, H10D18.1, C41G7.7, grl-1, latd-1, sto-2, T06F4.1, mec-1, C46C11.3, R05G6.10, nhr-50, shw-1, tpa-1, glc-3, cka-2, coel-1, unc-4, H12D21.9,
tbc-16, mdl-1, idpc-1, cutl-15, unc-8, dbd-14, unc-46, lgc-39, wrt-3, DH11.5, B0361.9, lev-1, kin-29, ntc-1, ceh-18, nssp-76, trk-1, glt-3, F59B10.3, F38B7.10, tsp-8, lgc-34, ZC132.11, sol-1, nlp-99,
Y22D7AL.16, ccb-1, nssp-75, cdkl-1, gar-2, lgc-38, hot-5, exp-2, xbx-3, gpa-17, idpc-7, unc-43, gpr-158, unc-13, C50D2.2, frm-3, islo-1, rbf-1, snt-1, unc-1, W02C12.2, lim-9, ncx-4, abts-3, Y42A5A.1,
nssp-63, R08A2.5, F28E10.1, trh-1, Y97E10AR.1, nep-26, mfsd-6, mec-3, F41G3.21, pitp-1, acy-1, C25E10.16, jph-1, F09E10.7, ZK265.7, tnc-2, lec-3, F07C4.11, twk-43, unc-80, sipa-1, flp-27, unc-58, pqn-71, F52A8.3,
tpan-1, dop-5, tig-2, rgs-3, F10E7.9, syd-1, K12B6.4, T13H5.1, apt-9, C17H12.10, lgc-55, unc-105, inx-1, unc-36, snf-11, dgk-5, unc-14, trp-1, F23H11.7, unc-86, ptp-1, F43C9.2, tag-180, rpy-1, Y34B4A.4,
npr-23, unc-79, nhr-158, avr-14, R04B3.3, znf-474, C44C10.9, lagr-1, F32B4.5, eat-2, gar-3, inx-18, nas-31, rga-6, T01G6.1, clip-1, D2092.8, F44G4.7, kcnl-1, F59F3.6, bug-1, ckr-2, unc-49, T20B5.2, K05F1.6,
plc-1, EGAP4.1, jnk-1, qui-1, F32B5.7, nssp-56, unc-9, shk-1, F21C10.3, npr-2, twk-17, inpp-1, nrx-1, ZK662.2, glr-5, ZK1307.2, pde-1, C26D10.6, F31E3.2, feh-1, che-12, mec-2, nhr-1, shl-1, R12E2.7,
T25F10.3, abu-10, dat-1, phat-5, nssp-38, snt-4, pde-4, twk-3, ilys-4, F54E4.3, cutl-26, F07H5.3, kin-1, cmk-1, gbb-2, T28D6.4, dyc-1, cpna-5, cah-2, unc-41, C46H11.10, T12A7.2, nssp-58, dmsr-1, tsp-7
